Joubert syndrome 10
Homo sapiens, GenCC gene-disease validity submissions

Identifier: MONDO:0010431

Genes (1):
- OFD1 (OFD1 centriole and centriolar satellite protein): strong (x-linked, Labcorp Genetics (formerly Invitae)) PMID:16783569 PMID:18546297; definitive (x-linked, G2P) PMID:16783569 PMID:19800048
